establishment of planar polarity involved in neural tube closure (GO:0090177)
Mus musculus, miEAA, GO Annotations indirect mature

microRNAs (8):
- mmu-miR-466q
- mmu-miR-669c-3p
- mmu-miR-362-3p
- mmu-miR-329-3p
- mmu-miR-466f-3p
- mmu-miR-7b-5p
- mmu-miR-223-3p
- mmu-miR-467f
